ITM2C (Homo sapiens): relations recorded in MSigDB transcription factor motif sets

ITM2C has its expression controlled by ELK1; ETS1; GABPB1; MAZ; STAT1.